Organism: Homo sapiens
Source: ChEA3 tissue library, skin
Content: genes co-expressed with the factor in samples of this tissue

Co-expressed genes (300):
RRAGD, MXI1, GPNMB, ZNF704, KAT2B, ASAH1, BCL2, ST3GAL6, STX7, ROPN1B, UBL3, BCHE, LRRK2, QPCT, MFAP3L, SLC24A5, EPS15, DMXL1, CTSO, MITF, HPGD, CELF2, ZNF106, MTURN, MYO5A,
PROS1, CD200R1, ANK2, PTPRJ, GAS7, PYURF, GPM6B, MLANA, IRF4, SELENOP, IGSF11, ZC3H12C, ALX1, RPL31, MBP, PLP1, CCDC50, GNB4, CPQ, NSG1, FCER1A, PLXNC1, MREG, GJB1, ITGA9,
ARHGAP42, TYR, AHCYL2, ST3GAL5, MAP3K1, KIF13B, EDNRB, ACP5, DCT, GPR137B, LYST, STK32A, SCARB2, BTG1, SESN3, RASSF3, MFSD1, CPVL, PRKAR1A, CAPN3, ENDOD1, MEF2C, PAG1, FGL2, FPR3,
CYP39A1, HIPK3, SP3, OSBPL8, FBXL3, S100B, ATP7A, SGK3, APPL1, MGAT4A, SLC2A13, RXRG, CDH19, LONRF1, CHL1, LPAR6, PNRC1, IL16, ARL5A, HNMT, METTL9, DEPTOR, MS4A4A, DISC1, VPS41,
ZNF24, BACE2, FCGRT, HSPA12A, FBXO7, RNF13, ATG2B, MEGF9, DSTYK, SLITRK2, RAPGEF4, MCOLN3, SORBS1, GPD1L, ABCA5, ATP6V1B2, SNCA, HPS5, TLR1, SPTBN1, ZNRF2, ETV5, MS4A6A, PRKD3, RAP2A,
KIT, ZBTB10, AKAP19, HLA-DMB, TRPM1, AQP1, SPRED1, P2RX7, CLASP2, SOS2, CYP27A1, GGTA1P, SLC40A1, ZDHHC20, ANKS1A, GAPDHS, LSAMP, AHR, PRKG2, GPR37, FARP2, APOE, SNX10, FCGR2B, PCDH7,
GPR34, RELL1, SETDB2, TMEM64, CASD1, KLHL24, HLA-E, TTYH2, LGI4, ACCSL, INPP4B, TMEM59, TDRD7, CBX3P7, SGCD, GIMAP6, CMTM5, APLF, TRIM2, MARCHF1, DNAJC13, ITM2B, NCOA4, LY86, GNG12,
ROPN1, BRD10, AP1S2, MDFIC, DCLK1, CNTN1, SLC18B1, HLA-DPB1, CPEB2, PAX3, FAM149A, CTNNB1, ABCA8, RPL34, RHOQ, PTPRM, CSGALNACT1, ESYT2, ATP8A1, TDRD3, BTK, ARFGEF2, VPS13C, RALGAPA1, RMND5A,
PTAR1, MYLIP, FGFBP2, FMN1, CRYL1, NFATC2, MAN1A1, HLA-DPA1, RPL9P8, H2AC20, RPS20, ABCA10, ATP6V1A, PIK3AP1, HLA-DRA, CYP2U1, ACOX1, OSBPL9, SPARCL1, SNX25, BCL2A1, B2M, BTBD1, RNASE6, IRF8,
SLC45A2, RAB27A, TAMALIN, P2RY12, A2M, CTSF, SNRK, SORT1, SLC44A1, CTSS, LONP2, SCAMP1, CCSER1, EEIG2, N4BP2L1, SECISBP2L, RPS6, TMT1A, RNF130, EIF4B, CMPK1, CLEC10A, MIA, HOPX, DSG1,
FGD4, LHFPL3, ARAP2, TMEM229B, NAB1, RP11-386B1.1, ZKSCAN1, SCEL, LGALS3, SEPTIN4, HLA-A, C1QA, RBL2, FEM1B, BLTP1, RBM3, RPL22, OSTM1, MIMS2, WDFY1, TAF4B, GALNTL6, MAP3K2, CADPS2, C1orf21,
NRSN1, STAT5A, EGLN1, LNPEP, MNDA, ARHGAP5, AC013264.1, MGP, SPTSSB, CTXND1, UBR3, NRG3, RNF144A, PLEKHA2, RETSAT, LZTS1, ABCA6, GLCE, RETREG1, PMEL, PIK3CA, KIDINS220, HERC1, TNFRSF14, CNOT6L

Transcription factor: CREBL2 (cAMP responsive element binding protein like 2)
